# absent extracranial vertebral artery segment

Organism: Mus musculus
Source: Mouse Genome Informatics, Mammalian Phenotype annotations of single-gene genotypes

absence of a segment of a vertebral artery when the absent segment would normally be located outside the skull

Genes whose perturbation gives this phenotype (3):
- Chtop (chromatin target of PRMT1): Chtop<tm1a(EUCOMM)Wtsi>/Chtop<tm1a(EUCOMM)Wtsi>
- Polb (polymerase (DNA directed), beta): Polb<tm1a(KOMP)Wtsi>/Polb<tm1a(KOMP)Wtsi>
- Kifbp (kinesin family binding protein): Kifbp<tm1a(KOMP)Wtsi>/Kifbp<tm1a(KOMP)Wtsi>

Identifier: MP:0014002
Synonyms: absent extracranial segment of vertebral artery
Parent terms: is a abnormal vertebral artery morphology
